Fcgamma receptor (FCGR) dependent phagocytosis
Homo sapiens, Harmonizome dataset Reactome Pathways 2014

Link: http://www.reactome.org/PathwayBrowser/#/R-HSA-2029480
Set type: pathway

Genes (116):
ABI1, ABI2, ABL1, ACTB, ACTG1, ACTR2, ACTR3, ARPC1A, ARPC2, ARPC3, ARPC4, ARPC5, BAIAP2, BRK1, BTK, CD247, CD3G, CDC42, CFL1, CRK, CYFIP2, DOCK1, ELMO1, ELMO2, FCGR1A,
FCGR2A, FCGR3A, FGR, FYN, GRB2, HCK, HSP90AA1, HSP90AB1, IGHG1, IGHG2, IGHG3, IGHG4, IGHV7-81, IGKC, IGKV1-5, IGKV4-1, IGLC1, IGLC2, IGLC3, IGLC6, IGLC7, IGLV1-36, IGLV1-40, IGLV1-44, IGLV10-54,
IGLV11-55, IGLV2-11, IGLV2-18, IGLV2-23, IGLV2-33, IGLV3-12, IGLV3-16, IGLV3-22, IGLV3-25, IGLV3-27, IGLV4-3, IGLV4-60, IGLV4-69, IGLV5-37, IGLV5-45, IGLV7-43, IGLV7-46, IGLV8-61, ITPR1, ITPR2, ITPR3, LIMK1, LYN, MAPK1, MAPK3,
MYH2, MYH9, MYO10, MYO1C, MYO5A, MYO9B, NCK1, NCKAP1, NCKIPSD, PAK1, PIK3CA, PIK3CB, PIK3R1, PIK3R2, PLA2G6, PLCG1, PLCG2, PLD1, PLD2, PLD3, PLD4, PLPP4, PLPP5, PRKCD, PRKCE,
PTK2, RAC1, SRC, SYK, VAV1, VAV2, VAV3, WAS, WASF1, WASF2, WASF3, WASL, WIPF1, WIPF2, WIPF3, YES1
